# PID_WNT_NONCANONICAL_PATHWAY

Organism: Rattus norvegicus
Source: MSigDB C2, Enrichment Map gene sets
Note: members projected from human orthologs

Genes (26):
Arrb2, Camk2a, Chd7, Csnk1a1, Cthrc1, Daam1, Dvl1, Dvl3, Flna, Fzd2, Fzd5, Fzd6, Map3k7, Mapk10, Mapk8, Mapk9, Nfatc2, Nlk, Pparg, Prkcz, Rac1, Rhoa, Ror2, Tab2, Wnt5a,
Yes1
